Organism: Homo sapiens
Source: Gene Ontology annotations
Aspect: biological process
Further genes annotated only to more specific terms: 1098
Evidence codes: IDA direct assay; IEA electronic annotation; IMP mutant phenotype

Genes annotated directly (5):
- FBXO7 (F-box protein 7): involved in, IDA PMID:26310625
- LRRK2 (leucine rich repeat kinase 2): involved in, IMP PMID:19692353
- CHRM1 (cholinergic receptor muscarinic 1): involved in, IEA
- CHRM4 (cholinergic receptor muscarinic 4): involved in, IEA
- HTR1D (5-hydroxytryptamine receptor 1D): involved in, IEA

GO term: regulation of locomotion
Any process that modulates the frequency, rate or extent of locomotion of a cell or organism.
Identifier: GO:0040012
Parent terms: is a regulation of biological process
Regulates: regulates locomotion
Child terms with annotated genes: negative regulation of locomotion (387); positive regulation of locomotion (614); regulation of chemotaxis (194); regulation of locomotion involved in locomotory behavior (5); regulation of cell motility (1067)
